# KCNQ4

Organism: Homo sapiens
Source: Harmonizome dataset Pathway Commons Protein-Protein Interactions
Set type: interacting protein
Association: protein-protein associations from low-throughput or high-throughput protein-protein interaction data
Measurement: association by data aggregation

potassium channel, voltage gated KQT-like subfamily Q, member 4. The protein encoded by this gene forms a potassium channel that is thought to play a critical role in the regulation of neuronal excitability, particularly in sensory cells of the cochlea. The current generated by this channel is inhibited by M1 muscarinic acetylcholine receptors and activated by retigabine, a novel anti-convulsant drug. The encoded protein can form a homomultimeric potassium channel or possibly a heteromultimeric channel in association with the protein encoded by the KCNQ3 gene. Defects in this gene are a cause of nonsyndromic sensorineural deafness type 2 (DFNA2), an autosomal dominant form of progressive hearing loss. Two transcript variants encoding different isoforms have been found for this gene. [provided by RefSeq, Jul 2008] (NCBI Entrez Gene Database, 9132)

Genes (7):
- KCNQ3 (potassium voltage-gated channel subfamily Q member 3)
- HSP90B1 (heat shock protein 90 beta family member 1)
- STIP1 (stress induced phosphoprotein 1)
- DNAJA1 (DnaJ heat shock protein family (Hsp40) member A1)
- HSPA8 (heat shock protein family A (Hsp70) member 8)
- STUB1 (STIP1 homology and U-box containing protein 1)
- HSP90AA1 (heat shock protein 90 alpha family class A member 1)

Link: http://www.ncbi.nlm.nih.gov/gene/9132
